TG(24:1(15Z)/22:5(4Z,7Z,10Z,13Z,16Z)/22:5(4Z,7Z,10Z,13Z,16Z))
Homo sapiens, Harmonizome dataset HMDB Metabolites of Enzymes

Link: http://www.hmdb.ca/metabolites/HMDB52277
Set type: metabolite
Association: protein-metabolite associations by manual literature curation
Measurement: association by literature curation

Genes (34):
CES1, APOB, LPL, PNLIPRP2, PNLIP, LIPG, LIPF, APOA5, CD36, APOA1, PNLIPRP1, MGLL, PLB1, CPT2, LIPC, CPT1B, P4HB, DGAT2, CEL, PNPLA4, CETP, MOGAT2, MTTP, MOGAT3, APOA4,
LIPA, DGAT1, PNPLA3, MOGAT1, APOC3, LIPE, SLC27A1, CPT1A, APOE
